WP_IL18_SIGNALING
Homo sapiens, MSigDB 2026.2.Hs, WikiPathways

IL18 signaling

Exact source: WP4754

Members (56):
- ACACB (acetyl-CoA carboxylase beta)
- BAX (BCL2 associated X, apoptosis regulator)
- BID (BH3 interacting domain death agonist)
- CASP3 (caspase 3)
- CASP8 (caspase 8)
- CEBPB (CCAAT enhancer binding protein beta)
- CFLAR (CASP8 and FADD like apoptosis regulator)
- CHUK (component of inhibitor of nuclear factor kappa B kinase complex)
- CSN2 (casein beta)
- CTNNB1 (catenin beta 1)
- CYCS (cytochrome c, somatic)
- ELAVL1 (ELAV like RNA binding protein 1)
- FAS (Fas cell surface death receptor)
- FASLG (Fas ligand)
- GATA1 (GATA binding protein 1)
- GRIN2B (glutamate ionotropic receptor NMDA type subunit 2B)
- GSK3B (glycogen synthase kinase 3 beta)
- HSPB1 (heat shock protein family B (small) member 1)
- IKBKB (inhibitor of nuclear factor kappa B kinase subunit beta)
- IL18 (interleukin 18)
- IL18R1 (interleukin 18 receptor 1)
- IL18RAP (interleukin 18 receptor accessory protein)
- IL37 (interleukin 37)
- IMP3 (IMP U3 small nucleolar ribonucleoprotein 3)
- IRAK1 (interleukin 1 receptor associated kinase 1)
- IRF1 (interferon regulatory factor 1)
- LCK (LCK proto-oncogene, Src family tyrosine kinase)
- MAP2K7 (mitogen-activated protein kinase kinase 7)
- MAP3K7 (mitogen-activated protein kinase kinase kinase 7)
- MAPK1 (mitogen-activated protein kinase 1)
- MAPK3 (mitogen-activated protein kinase 3)
- MAPK9 (mitogen-activated protein kinase 9)
- MEF2A (myocyte enhancer factor 2A)
- MYD88 (MYD88 innate immune signal transduction adaptor)
- NCF1 (neutrophil cytosolic factor 1)
- NCF2 (neutrophil cytosolic factor 2)
- NFATC4 (nuclear factor of activated T cells 4)
- NFKB1 (nuclear factor kappa B subunit 1)
- NFKBIA (NFKB inhibitor alpha)
- NOX1 (NADPH oxidase 1)
- PARP1 (poly(ADP-ribose) polymerase 1)
- PIK3R1 (phosphoinositide-3-kinase regulatory subunit 1)
- PRKAA1 (protein kinase AMP-activated catalytic subunit alpha 1)
- PRKCA (protein kinase C alpha)
- PRKCB (protein kinase C beta)
- PRKCD (protein kinase C delta)
- PTEN (phosphatase and tensin homolog)
- RELA (RELA proto-oncogene, NF-kB subunit)
- RPS6KB1 (ribosomal protein S6 kinase B1)
- SLC12A3 (solute carrier family 12 member 3)
- SP1 (Sp1 transcription factor)
- TICAM2 (TIR domain containing adaptor molecule 2)
- TNF (tumor necrosis factor)
- TNFRSF1A (TNF receptor superfamily member 1A)
- TP53 (tumor protein p53)
- TRAF6 (TNF receptor associated factor 6)
